negative regulation of miRNA catabolic process
Rattus norvegicus, Gene Ontology annotations

Any process that stops, prevents or reduces the frequency, rate or extent of miRNA catabolic process.

Identifier: GO:2000626
Synonyms: negative regulation of microRNA catabolic process
Parent terms: is a negative regulation of RNA catabolic process; is a regulation of miRNA catabolic process; is a negative regulation of miRNA metabolic process
Regulates: negatively regulates miRNA catabolic process
Aspect: biological process
Evidence codes: ISO sequence orthology; ISS sequence or structural similarity

Genes annotated directly (2):
- Qki (QKI, KH domain containing RNA binding): involved in, ISS; ISO
- Tent2 (terminal nucleotidyltransferase 2): involved in, ISS; ISO
